# BLOC-2 complex

Organism: Macaca mulatta
Source: Gene Ontology annotations
Aspect: cellular component
Evidence codes: IBA biological aspect of ancestor; IEA electronic annotation

A protein complex required for the biogenesis of specialized organelles of the endosomal-lysosomal system, such as melanosomes and platelet dense granules. The human complex contains the Hps3, Hps5, and Hps6 proteins; the mouse complex contains ru2 and ru.

Genes annotated directly (3):
- HPS3 (HPS3 biogenesis of lysosomal organelles complex 2 subunit 1): part of, IBA; IEA
- HPS5 (HPS5 biogenesis of lysosomal organelles complex 2 subunit 2): part of, IEA
- HPS6 (HPS6 biogenesis of lysosomal organelles complex 2 subunit 3): part of, IBA; IEA

Identifier: GO:0031084
Parent terms: is a BLOC complex
